GO term: positive regulation of artery morphogenesis
Species: Sus scrofa
Database: Gene Ontology annotations
Description: Any process that activates or increases the frequency, rate or extent of artery morphogenesis.
Identifier: GO:1905653
Synonyms: positive regulation of arterial morphogenesis; positive regulation of arteriogenesis; up regulation of arterial morphogenesis; up regulation of arteriogenesis; up regulation of artery morphogenesis; up-regulation of arterial morphogenesis
Parent terms: is a positive regulation of developmental process; is a regulation of artery morphogenesis
Regulates: positively regulates artery morphogenesis
Aspect: biological process
Evidence codes: IEA electronic annotation

Genes annotated directly (3):
- EDN1 (endothelin 1): involved in, IEA
- AKT3 (AKT serine/threonine kinase 3): involved in, IEA
- MDK (midkine): involved in, IEA
